# Ovary Reperfusion Injury

Organism: Rattus norvegicus
Source: Rat Genome Database disease ontology annotations
Evidence codes: IEP expression pattern

Adverse functional, metabolic, or structural changes in ischemic tissues resulting from the restoration of blood flow to the ovaries, including swelling; hemorrhage; necrosis; and damage from free radicals.

Genes annotated directly (6):
- Aqp5 (aquaporin 5): treatment, IEP PMID:38453769
- F3 (coagulation factor III, tissue factor): treatment, IEP PMID:26370456
- Il6 (interleukin 6): treatment, IEP PMID:38453769
- Map2k1 (mitogen activated protein kinase kinase 1): treatment, IEP PMID:38453769
- Pde4d (phosphodiesterase 4D): treatment, IEP PMID:38453769
- Tnf (tumor necrosis factor): treatment, IEP PMID:38453769

Identifier: DOID:9005149
Synonyms: ovarian ischemia/reperfusion injury; ovarian reperfusion injury; ovary ischemia/reperfusion injury
Parent terms: is a ovarian disease; is a Reperfusion Injury
